microRNA set: GO0042713 sperm ejaculation
Species: Homo sapiens
Database: miEAA, miRWalk GO mature

microRNAs (6):
hsa-miR-16-5p, hsa-miR-1-3p, hsa-miR-335-5p, hsa-miR-10a-5p, hsa-miR-186-5p, hsa-miR-192-5p
